Compounds and their targets, Probes & Drugs
Organism: Homo sapiens

WAY-300041: ALDH1A1 (biochemical pActivity 4.6)
WAY-301700: ALDH1A1 (biochemical pActivity 4.6)
WAY-388000: ALDH1A1 (biochemical pActivity 4.6)
PD129114: ALDH1A1 (biochemical pActivity 4.6)
p-Toluic acid: ALDH1A1 (biochemical pActivity 4.6)
PD218041: ALDH1A1 (biochemical pActivity 4.6)
PD228219: ALDH1A1 (biochemical pActivity 4.6)
PD228509: ALDH1A1 (biochemical pActivity 4.6)
PD229050: ALDH1A1 (biochemical pActivity 4.6)
PD229374: ALDH1A1 (biochemical pActivity 4.6)
PD230114: ALDH1A1 (biochemical pActivity 4.6)
PD230166: ALDH1A1 (biochemical pActivity 4.6)
PD231747: ALDH1A1 (biochemical pActivity 4.6)
PD233811: ALDH1A1 (biochemical pActivity 4.6); AMPC (biochemical pActivity 5.35); HPGD (biochemical pActivity 4.55)
KUHLMANNIN: ALDH1A1 (biochemical pActivity 4.6); CYP3A4 (biochemical pActivity 4.5); RORC (biochemical pActivity 4.95)
WAY-301981: ALDH1A1 (biochemical pActivity 4.6); FBA (biochemical pActivity 4.85)
PD049905: ALDH1A1 (biochemical pActivity 4.6); FTL (biochemical pActivity 4.45); MAPT (biochemical pActivity 4.55)
PD233529: ALDH1A1 (biochemical pActivity 4.6); FTL (biochemical pActivity 4.75); MAPT (biochemical pActivity 4.9)
AMINONITROTHIAZOLE: ALDH1A1 (biochemical pActivity 4.6); HPGD (biochemical pActivity 4.8); ALOX15 (biochemical pActivity 4.4)
PD231317: ALDH1A1 (biochemical pActivity 4.6); IMPA1 (biochemical pActivity 5.75)
ML071 Analog: ALDH1A1 (biochemical pActivity 4.6); KDM4E (biochemical pActivity 4.4)
WAY-299845-A: ALDH1A1 (biochemical pActivity 4.6); KDM4E (biochemical pActivity 4.6); HPGD (biochemical pActivity 4.6)
WAY-627176: ALDH1A1 (biochemical pActivity 4.6); KDM4E (biochemical pActivity 4.8); MAPT (biochemical pActivity 5.0)
PD211492: ALDH1A1 (biochemical pActivity 4.6); KMT2A (biochemical pActivity 4.05); KDM4E (biochemical pActivity 4.55)
PD227744: ALDH1A1 (biochemical pActivity 4.6); KMT2A (biochemical pActivity 5.45); MEN1 (biochemical pActivity 5.45)
PD229333: ALDH1A1 (biochemical pActivity 4.6); L3MBTL1 (biochemical pActivity 5.65); AMPC (biochemical pActivity 5.95)
WAY-274188: ALDH1A1 (biochemical pActivity 4.6); LMNA (biochemical pActivity 4.45)
WAY-625806: ALDH1A1 (biochemical pActivity 4.6); LMNA (biochemical pActivity 4.45); HTT (biochemical pActivity 4.45)
PD227621: ALDH1A1 (biochemical pActivity 4.6); LMNA (biochemical pActivity 4.8); HTT (biochemical pActivity 4.45)
WAY-313737: ALDH1A1 (biochemical pActivity 4.6); LMNA (biochemical pActivity 7.35)
WAY-272687: ALDH1A1 (biochemical pActivity 4.6); NS1 (biochemical pActivity 4.7)
GI-570473: ALDH1A1 (biochemical pActivity 4.6); PRNP (cellular pActivity 5.07)
WAY-625949: ALDH1A1 (biochemical pActivity 4.6); RAB9A (biochemical pActivity 5.4); FTL (biochemical pActivity 4.45)
PD226520: ALDH1A1 (biochemical pActivity 4.6); RCE1 (biochemical pActivity 5.41); KDM4E (biochemical pActivity 4.85)
WAY-297724: ALDH1A1 (biochemical pActivity 4.6); RORC (biochemical pActivity 4.45)
CL-282864: ALDH1A1 (biochemical pActivity 4.6); RORC (biochemical pActivity 4.45); FTL (biochemical pActivity 4.55)
PD218742: ALDH1A1 (biochemical pActivity 4.6); RORC (biochemical pActivity 4.9); SMO (cellular pActivity 7.89)
WAY-278001: ALDH1A1 (biochemical pActivity 4.6); RORC (biochemical pActivity 4.95); LMNA (biochemical pActivity 6.1)
WAY-645852: ALDH1A1 (biochemical pActivity 4.6); SMN1 (biochemical pActivity 4.85); TSHR (biochemical pActivity 4.4)
CYPERMETHRIN: ALDH1A1 (biochemical pActivity 4.6); TDP1 (biochemical pActivity 4.9)
